negative regulation of follicle-stimulating hormone secretion (GO:0046882)
Homo sapiens, miEAA, GO Annotations indirect mature

microRNAs (54):
hsa-miR-574-5p hsa-miR-548t-3p hsa-miR-548bb-5p hsa-miR-548h-3p hsa-miR-548ap-3p hsa-miR-548bb-3p hsa-miR-548y hsa-miR-548ad-5p hsa-miR-3121-3p hsa-miR-6768-5p hsa-miR-148b-3p hsa-miR-3065-5p hsa-miR-675-3p hsa-miR-548ac hsa-miR-548j-5p hsa-miR-548d-5p hsa-miR-495-3p hsa-miR-4789-5p hsa-miR-548o-5p hsa-miR-5688 hsa-miR-548aa hsa-miR-548ay-5p hsa-miR-34a-5p hsa-miR-548ae-5p hsa-miR-26b-5p
hsa-miR-548au-5p hsa-miR-548d-3p hsa-miR-223-5p hsa-miR-559 hsa-miR-6811-3p hsa-miR-548z hsa-miR-548ak hsa-miR-548ab hsa-miR-548a-5p hsa-miR-548ar-5p hsa-miR-548ap-5p hsa-miR-218-5p hsa-miR-214-5p hsa-miR-10b-5p hsa-miR-3973 hsa-miR-6514-3p hsa-miR-335-5p hsa-miR-548aq-5p hsa-miR-548b-5p hsa-miR-548h-5p hsa-miR-4728-3p hsa-miR-6867-5p hsa-miR-31-3p hsa-miR-548c-5p hsa-miR-548am-5p
hsa-miR-8075 hsa-miR-548i hsa-miR-548w hsa-miR-548as-5p
